Organism: Homo sapiens
Source: DisGeNET, curated associations
Class: Mental or Behavioral Dysfunction

Associated genes (139):
- BDNF (brain derived neurotrophic factor): score 0.31; CTD; 1 papers
- PTEN (phosphatase and tensin homolog): score 0.31; CTD; 5 papers
- ADK (adenosine kinase): score 0.30; CTD; 1 papers
- PARP1 (poly(ADP-ribose) polymerase 1): score 0.30; CTD; 1 papers
- ADRA2B (adrenoceptor alpha 2B): score 0.30; CTD; 1 papers
- APC (APC regulator of Wnt signaling pathway): score 0.30; CTD; 1 papers
- ASCL1 (achaete-scute family bHLH transcription factor 1): score 0.30; CTD; 1 papers
- CA8 (carbonic anhydrase 8 (inactive)): score 0.30; CTD; 1 papers
- CALCA (calcitonin related polypeptide alpha): score 0.30; CTD; 1 papers
- CASP2 (caspase 2): score 0.30; CTD; 1 papers
- CCNA2 (cyclin A2): score 0.30; CTD; 1 papers
- ENTPD1 (ectonucleoside triphosphate diphosphohydrolase 1): score 0.30; CTD; 1 papers
- SLC31A1 (solute carrier family 31 member 1): score 0.30; CTD; 1 papers
- DCC (DCC netrin 1 receptor): score 0.30; CTD; 1 papers
- DYNC1H1 (dynein cytoplasmic 1 heavy chain 1): score 0.30; CTD; 1 papers
- DNMT3A (DNA methyltransferase 3 alpha): score 0.30; CTD; 1 papers
- EEF1B2 (eukaryotic translation elongation factor 1 beta 2): score 0.30; CTD; 1 papers
- FASN (fatty acid synthase): score 0.30; CTD; 1 papers
- FGFR2 (fibroblast growth factor receptor 2): score 0.30; CTD; 1 papers
- FOXG1 (forkhead box G1): score 0.30; CTD; 1 papers
- FMR1 (fragile X messenger ribonucleoprotein 1): score 0.30; CTD; 2 papers
- FOLR1 (folate receptor alpha): score 0.30; CTD; 1 papers
- GAMT (guanidinoacetate N-methyltransferase): score 0.30; CTD; 1 papers
- GNAS (GNAS complex locus): score 0.30; CTD; 1 papers
- GRIN2B (glutamate ionotropic receptor NMDA type subunit 2B): score 0.30; CTD; 1 papers
- HEXA (hexosaminidase subunit alpha): score 0.30; CTD; 1 papers
- NDST1 (N-deacetylase and N-sulfotransferase 1): score 0.30; CTD; 1 papers
- INPP4A (inositol polyphosphate-4-phosphatase type I A): score 0.30; CTD; 1 papers
- KCNA2 (potassium voltage-gated channel subfamily A member 2): score 0.30; CTD; 1 papers
- LETM1 (leucine zipper and EF-hand containing transmembrane protein 1): score 0.30; CTD; 1 papers
- MCC (MCC regulator of Wnt signaling pathway): score 0.30; CTD; 1 papers
- MECP2 (methyl-CpG binding protein 2): score 0.30; CTD; 2 papers
- MEF2C (myocyte enhancer factor 2C): score 0.30; CTD; 1 papers
- NAGLU (N-acetyl-alpha-glucosaminidase): score 0.30; CTD; 1 papers
- NF1 (neurofibromin 1): score 0.30; CTD; 1 papers
- NTF4 (neurotrophin 4): score 0.30; CTD; 1 papers
- PAX6 (paired box 6): score 0.30; CTD; 1 papers
- PEX6 (peroxisomal biogenesis factor 6): score 0.30; CTD; 1 papers
- PMM2 (phosphomannomutase 2): score 0.30; CTD; 1 papers
- PRKCG (protein kinase C gamma): score 0.30; CTD; 1 papers
- RALGDS (ral guanine nucleotide dissociation stimulator): score 0.30; CTD; 1 papers
- KDM5A (lysine demethylase 5A): score 0.30; CTD; 1 papers
- RGS7 (regulator of G protein signaling 7): score 0.30; CTD; 1 papers
- SC5D (sterol-C5-desaturase): score 0.30; CTD; 1 papers
- SCN1A (sodium voltage-gated channel alpha subunit 1): score 0.30; CTD; 1 papers
- SCN8A (sodium voltage-gated channel alpha subunit 8): score 0.30; CTD; 1 papers
- SLC2A1 (solute carrier family 2 member 1): score 0.30; CTD; 1 papers
- SURF1 (SURF1 cytochrome c oxidase assembly factor): score 0.30; CTD; 1 papers
- TAF2 (TATA-box binding protein associated factor 2): score 0.30; CTD; 1 papers
- TBCD (tubulin folding cofactor D): score 0.30; CTD; 1 papers
- TH (tyrosine hydroxylase): score 0.30; CTD; 1 papers
- VIP (vasoactive intestinal peptide): score 0.30; CTD; 1 papers
- VRK1 (VRK serine/threonine kinase 1): score 0.30; CTD; 1 papers
- YY1 (YY1 transcription factor): score 0.30; CTD; 1 papers
- ZMYM2 (zinc finger MYM-type containing 2): score 0.30; CTD; 1 papers
- ALDH5A1 (aldehyde dehydrogenase 5 family member A1): score 0.30; CTD; 1 papers
- PDHX (pyruvate dehydrogenase complex component X): score 0.30; CTD; 1 papers
- KDM5C (lysine demethylase 5C): score 0.30; CTD; 1 papers
- H3-4 (H3.4 histone, cluster member): score 0.30; CTD; 1 papers
- H4C3 (H4 clustered histone 3): score 0.30; CTD; 1 papers
- H4C2 (H4 clustered histone 2): score 0.30; CTD; 1 papers
- PRKRA (protein activator of interferon induced protein kinase EIF2AK2): score 0.30; CTD; 1 papers
- SYNGAP1 (synaptic Ras GTPase activating protein 1): score 0.30; CTD; 1 papers
- CACNA1G (calcium voltage-gated channel subunit alpha1 G): score 0.30; CTD; 1 papers
- AP4M1 (adaptor related protein complex 4 subunit mu 1): score 0.30; CTD; 1 papers
- NRXN1 (neurexin 1): score 0.30; CTD; 2 papers
- HDAC4 (histone deacetylase 4): score 0.30; CTD; 1 papers
- SRGAP3 (SLIT-ROBO Rho GTPase activating protein 3): score 0.30; CTD; 1 papers
- ZBTB40 (zinc finger and BTB domain containing 40): score 0.30; CTD; 1 papers
- FRY (FRY microtubule binding protein): score 0.30; CTD; 1 papers
- CNKSR1 (connector enhancer of kinase suppressor of Ras 1): score 0.30; CTD; 1 papers
- STAG1 (STAG1 cohesin complex component): score 0.30; CTD; 1 papers
- DEAF1 (DEAF1 transcription factor): score 0.30; CTD; 1 papers
- RAI1 (retinoic acid induced 1): score 0.30; CTD; 1 papers
- CHL1 (cell adhesion molecule L1 like): score 0.30; CTD; 1 papers
- ASCC3 (activating signal cointegrator 1 complex subunit 3): score 0.30; CTD; 1 papers
- CAPN10 (calpain 10): score 0.30; CTD; 1 papers
- ERLIN2 (ER lipid raft associated 2): score 0.30; CTD; 1 papers
- MAN1B1 (mannosidase alpha class 1B member 1): score 0.30; CTD; 1 papers
- SHANK2 (SH3 and multiple ankyrin repeat domains 2): score 0.30; CTD; 1 papers
- KDM6B (lysine demethylase 6B): score 0.30; CTD; 1 papers
- CIC (capicua transcriptional repressor): score 0.30; CTD; 2 papers
- MED13L (mediator complex subunit 13L): score 0.30; CTD; 1 papers
- AP4E1 (adaptor related protein complex 4 subunit epsilon 1): score 0.30; CTD; 1 papers
- SIN3A (SIN3 transcription regulator family member A): score 0.30; CTD; 1 papers
- SETBP1 (SET binding protein 1): score 0.30; CTD; 2 papers
- KIFBP (kinesin family binding protein): score 0.30; CTD; 1 papers
- DISC1 (DISC1 scaffold protein): score 0.30; CTD; 1 papers
- SCAPER (S-phase cyclin A associated protein in the ER): score 0.30; CTD; 1 papers
- LARP7 (La ribonucleoprotein 7, transcriptional regulator): score 0.30; CTD; 1 papers
- TMCO1 (transmembrane and coiled-coil domains 1): score 0.30; CTD; 1 papers
- AHI1 (Abelson helper integration site 1): score 0.30; CTD; 1 papers
- GON4L (gon-4 like): score 0.30; CTD; 1 papers
- PHIP (PHIP subunit of CUL4-Ring ligase complex): score 0.30; CTD; 1 papers
- UBR7 (ubiquitin protein ligase E3 component n-recognin 7): score 0.30; CTD; 1 papers
- LINS1 (lines homolog 1): score 0.30; CTD; 1 papers
- BBS7 (Bardet-Biedl syndrome 7): score 0.30; CTD; 1 papers
- ELP2 (elongator acetyltransferase complex subunit 2): score 0.30; CTD; 1 papers
- ZCCHC8 (zinc finger CCHC-type containing 8): score 0.30; CTD; 1 papers
- TRMT1 (tRNA methyltransferase 1): score 0.30; CTD; 1 papers
- RABL6 (RAB, member RAS oncogene family like 6): score 0.30; CTD; 1 papers
- POLR3B (RNA polymerase III subunit B): score 0.30; CTD; 1 papers
- PECR (peroxisomal trans-2-enoyl-CoA reductase): score 0.30; CTD; 1 papers
- WDR45B (WD repeat domain 45B): score 0.30; CTD; 1 papers
- INPP5E (inositol polyphosphate-5-phosphatase E): score 0.30; CTD; 1 papers
- SNX14 (sorting nexin 14): score 0.30; CTD; 1 papers
- SLC4A10 (solute carrier family 4 member 10): score 0.30; CTD; 1 papers
- CHD8 (chromodomain helicase DNA binding protein 8): score 0.30; CTD; 1 papers
- STRA6 (signaling receptor and transporter of retinol STRA6): score 0.30; CTD; 1 papers
- NSD1 (nuclear receptor binding SET domain protein 1): score 0.30; CTD; 1 papers
- TMEM135 (transmembrane protein 135): score 0.30; CTD; 1 papers
- TSEN34 (tRNA splicing endonuclease subunit 34): score 0.30; CTD; 1 papers
- SRD5A3 (steroid 5 alpha-reductase 3): score 0.30; CTD; 1 papers
- L2HGDH (L-2-hydroxyglutarate dehydrogenase): score 0.30; CTD; 1 papers
- NAA15 (N-alpha-acetyltransferase 15, NatA auxiliary subunit): score 0.30; CTD; 1 papers
- TTI2 (TELO2 interacting protein 2): score 0.30; CTD; 1 papers
- TSEN2 (tRNA splicing endonuclease subunit 2): score 0.30; CTD; 1 papers
- COL18A1 (collagen type XVIII alpha 1 chain): score 0.30; CTD; 1 papers
- DOCK8 (dedicator of cytokinesis 8): score 0.30; CTD; 1 papers
- COQ5 (coenzyme Q5, methyltransferase): score 0.30; CTD; 1 papers
- ACBD6 (acyl-CoA binding domain containing 6): score 0.30; CTD; 1 papers
- HYCC1 (hyccin PI4KA lipid kinase complex subunit 1): score 0.30; CTD; 1 papers
- CNDP1 (carnosine dipeptidase 1): score 0.30; CTD; 2 papers
- MFSD2A (MFSD2 lysolipid transporter A, lysophospholipid): score 0.30; CTD; 1 papers
- SHANK3 (SH3 and multiple ankyrin repeat domains 3): score 0.30; CTD; 1 papers
- PRRT2 (proline rich transmembrane protein 2): score 0.30; CTD; 1 papers
- C12orf57 (chromosome 12 open reading frame 57): score 0.30; CTD; 1 papers
- ZNF526 (zinc finger protein 526): score 0.30; CTD; 1 papers
- RAB39B (RAB39B, member RAS oncogene family): score 0.30; CTD; 1 papers
- ARL14EP (ARF like GTPase 14 effector protein): score 0.30; CTD; 1 papers
- METTL23 (methyltransferase 23, arginine): score 0.30; CTD; 1 papers
- UROC1 (urocanate hydratase 1): score 0.30; CTD; 1 papers
- PTCHD1 (patched domain containing 1): score 0.30; CTD; 1 papers
- CCBE1 (collagen and calcium binding EGF domains 1): score 0.30; CTD; 1 papers
- TSEN54 (tRNA splicing endonuclease subunit 54): score 0.30; CTD; 1 papers
- KANSL1 (KAT8 regulatory NSL complex subunit 1): score 0.30; CTD; 2 papers
- LAMA1 (laminin subunit alpha 1): score 0.30; CTD; 1 papers
- WDR62 (WD repeat domain 62): score 0.30; CTD; 1 papers
- KIF7 (kinesin family member 7): score 0.30; CTD; 1 papers

Disease: Mental deficiency
UMLS: C0917816
